mannosyltransferase activity
Bos taurus, Gene Ontology annotations

Catalysis of the transfer of a mannosyl group to an acceptor molecule, typically another carbohydrate or a lipid.

Identifier: GO:0000030
Parent terms: is a hexosyltransferase activity
Child terms with annotated genes: alpha-1,6-mannosyltransferase activity (3); alpha-1,2-mannosyltransferase activity (4); alpha-1,3-mannosyltransferase activity (2); dolichyl-phosphate-mannose-protein mannosyltransferase activity (7); GPI mannosyltransferase activity (3); dolichyl-phosphate beta-D-mannosyltransferase activity (1); tRNA-queuosine(34) beta-mannosyltransferase activity (1); beta-1,4-mannosyltransferase activity (1); alpha-1,4-mannosyltransferase activity (1); GlcNAc(2)-PP-Dol mannosyltransferase activity (6)
Aspect: molecular function
Evidence codes: IBA biological aspect of ancestor; IEA electronic annotation

Genes annotated directly (5):
- ALG1 (ALG1 chitobiosyldiphosphodolichol beta-mannosyltransferase): enables, IEA; IBA
- DPY19L2 (dpy-19 like 2): enables, IBA
- DPY19L3 (dpy-19 like C-mannosyltransferase 3): enables, IEA; IBA
- PIGM (phosphatidylinositol glycan anchor biosynthesis class M): enables, IBA
- TMTC3 (transmembrane O-mannosyltransferase targeting cadherins 3): enables, IBA

Genes annotated directly: enables, IEA (4):
- DPY19L1 (dpy-19 like C-mannosyltransferase 1)
- POMT1 (protein O-mannosyltransferase 1)
- ALG3 (ALG3 alpha-1,3- mannosyltransferase)
- POMT2 (protein O-mannosyltransferase 2)

Further genes annotated to more specific terms (13):
ALG11, ALG12, ALG2, ALG9, DPM1, PIGB, PIGV, PIGZ, QTMAN, TMEM260, TMTC1, TMTC2, TMTC4
